# protein localization to synapse

Organism: Canis lupus familiaris
Source: Gene Ontology annotations
Aspect: biological process
Evidence codes: IBA biological aspect of ancestor; IEA electronic annotation

Any process in which a protein is transported to, and/or maintained at the synapse, the junction between a nerve fiber of one neuron and another neuron or muscle fiber or glial cell.

Genes annotated directly (4):
- BSN (bassoon presynaptic cytomatrix protein): involved in, IBA; IEA
- DLG3 (discs large MAGUK scaffold protein 3): involved in, IBA
- PCLO (piccolo presynaptic cytomatrix protein): involved in, IBA; IEA
- RIC1 (RIC1 homolog, RAB6A GEF complex partner 1): involved in, IBA

Genes annotated directly: involved in, IEA (9):
DAG1, DLG4, NPHS1, NLGN2, NLGN1, STAU2, SHANK1, STAU1, A0A8I3PXP0

Further genes annotated to more specific terms (30):
NETO1, TAX1BP3, CACNG3, GRIPAP1, STX3, CACNG2, EXOC4, GRIP1, NETO2, VWC2, LGI1, HSPB1, SCRIB, DLG1, NRXN2, LRRC7, ZDHHC12, CNIH3, ERBIN, RAB11A, C1QL3, ARHGAP44, RAPSN, LHFPL4, ERBB4,
LRRC1, NRXN3, STX1B, GRIP2, C1QL2

Identifier: GO:0035418
Synonyms: protein localisation to synapse
Parent terms: is a protein localization to cell junction
Child terms with annotated genes: protein localization to postsynapse (26); gephyrin clustering involved in postsynaptic density assembly (4); protein localization to presynapse (1)
